Organism: Homo sapiens
Source: Enrichr library ARCHS4 TFs Coexp
Set type: genes whose expression correlates most with the named gene across public RNA-seq samples
Resource: http://amp.pharm.mssm.edu/archs4

Genes (299):
CATSPER2 ZNF382 COMMD1 ZNF674 PAAF1 RP13-198D9.4 SDCCAG8 DNM1P46 RP11-646I6.3 PRR19 ZNF556 PCDHB13 CRX ASB18 ACTR3C MDS2 TMEM105 IDO2 HERC2P8 CCDC38 IFT22 RP5-1000K24.2 QPCTL RP11-307A17.2 CTC-281F24.3
CFAP74 GTF2IP7 MYCBPAP AC002429.5 OLAH DHODH ZNF774 OTUD6A AP006285.2 PDZD7 HINFP AC010287.1 RP11-231P20.2 CA5A AMD1P4 AC156455.2 CFAP97D1 AC008565.1 PTGES3L ZNF506 IZUMO2 RP11-570L14.1 LA16C-431H6.6 OR7E46P SSTR2
NUGGC TMEM192 RP11-169L17.3 PBOV1 METTL2B UQCRHL TSPAN10 FUT1 ZNF850 TSLIG3C CCNB3P1 WFDC1 ZNF383 PCDHA9 NPFFR1 RPS6KA5 DMBT1L1 RP11-294O2.1 ZNF329 CTD-2521M24.4 RP1-34L19.1 TMEM213 RP11-586D19.1 ZNF70 RUVBL2
NEK5 C16orf95 GDF5-AS1 C1orf167 RP11-566K19.12 FAR2P3 DCDC1 PCDHB1 AP1S3 AL365202.1 ZNF99 C17orf75 NPAP1 LDHBP1 RP11-74M13.4 RP11-484L7.2 RP11-15G8.1 RP11-229P13.2 RP5-1198O20.5 PCDHA10 ZNF430 OLA1P3 LYPD5 C2orf81 ZNF273
FBXO24 GRM6 ATP1A4 PNLIPP1 RP11-10G12.1 PRXL2C PSMD10P2 AC012454.4 SUZ12P1 HYKK AC111200.2 SLC25A16 RP11-175B9.3 MPLKIP RP11-551L14.4 TMEM266 FAAP24 WHAMM LPAL2 ADGRD2 AC073065.3 MCF2L2 C5AR2 RP11-568G11.4 AP006285.1
RP11-2I17.1 SLFN12L MRPL48 PCDHGA6 LINC02210 ZNF716 ACOXL ZNF264 USE1 TAS2R4 ADAMTS4 SGK3 CTB-167G5.6 KCTD19 CATSPER2P1 SLC35E3 POLN SLC9A4 ZNF611 DOCK8-AS1 C4orf36 NPAP1P2 MRLN PRKN DRC9
KIF6 MTIF3 XPNPEP3 ZDHHC24 MOGAT3 MRPS17P1 FAM74A4 ZNF583 TRMT10B SLC36A2 LENG1 KB-1980E6.2 RNFT2 AIRE FER1L5 SPIRE2 RP11-153I24.5 AP003068.18 MKRN9P RP11-111M22.2 F2RL3 CNKSR3 C2orf92 AC110926.4 SLC52A1
SLC30A2 ZKSCAN3 FBXL18 FAM221A SH2D3A ZNF891 XKR9 PPP5D1P ZNF396 LINC03042 HMGB1P39 RP11-820K3.3 TBXA2R ZNF90P3 GSTT4 IZUMO1 TLL2 OLA1P2 FBXO27 HMGB1P8 SEPTIN14 FBXO48 DAPK2 RP11-270M14.1 NMNAT1
PDCD6IPP2 SLC25A45 OR7E94P KLC3 RP11-339B9.1 AC013399.3 ZNF835 PRSS40A AP4S1 ZBTB25 FBXL20 HCAR1 ACTG1P9 PRSS27 RP11-804M7.1 TRIM73 BNIP3P28 PLIN5 RP11-286N22.8 CCL16 RP11-791G16.2 ZBTB8A COX6B2 AC083899.1 CMB9-22P13.1
AC005281.1 RP11-44F14.1 PDE4C KRTAP9-6 TCF23 MAS1 LRRC36 ARGLU1 ADAM29 RP11-624J6.2 OR7D2 PLA2G4C PCDHGA8 ZNF8 IPO5P1 GLB1L CEACAM22P KIR3DX1 ETFBKMT ZBTB8B RP11-484L7.1 ZNF713 KCNG4 NOS2P3 ZNF527
TVP23C GEMIN6 USHBP1 PGBD4 SNX29P2 MTND4P30 HERC2P5 TPTE2P2 ZNF969P AC010886.2 RP11-1348G14.1 RP11-77H9.1 TERB1 LCTL LRRC74B CARM1LP P2RX5-TAX1BP3 AL353898.1 CHRNB4 AC016712.1 ACKR2 ZYG11A ZNF419 NOCT PLEKHD1
CTB-134H23.3 SNTG1 EFCAB11 DRC8 ATP5MGL MPV17L CATIP TLCD2 ZNF829 U2AF1L4 CATSPERB ZNF793 MORN3 YWHAQP5 RP11-515E23.1 AL354828.2 DISP2 ZNF665 AP5S1 ZNF568 TMEM116 RPL21P135 ZC3H8 ZNF726

Gene set: NOTO human tf ARCHS4 coexpression
